RPS6KA1 (ribosomal protein S6 kinase A1)
Homo sapiens, KEA3, ARCHS4.coexp library

Content: genes co-expressed with the kinase across public RNA-seq samples

Co-expressed genes (300):
ABCA7, ABTB1, ADA2, ADAM8, ADCY7, ADGRE2, ADGRE3, ADGRE5, ADGRG3, AKNA, ALOX5, ANXA11, AP5B1, APBB1IP, APOBR, AQP9, ARAP1, ARHGAP25, ARHGAP27, ARHGAP30, ARHGAP4, ARHGAP45, ARHGAP9, ARHGEF1, ARHGEF18,
ARHGEF2, ARPC1B, ARPC4, ARRB2, ATG16L2, ATP2A3, B3GNT8, BTN3A1, C5AR1, CCDC88B, CCR1, CCR2, CD300LB, CD37, CD4, CD53, CEACAM3, CFP, CHST11, CHST15, CLEC7A, CNN2, CORO1A, CORO7, COTL1,
CPPED1, CSF2RB, CSF3R, CSK, CSNK1G2, CTDSP1, CTSS, CXCR1, CXCR2, CYBA, CYBB, CYTH1, CYTH4, DENND1C, DENND3, DHX34, DNM2, DOCK2, DOCK8, DOK3, DPEP2, DYSF, EFHD2, EHBP1L1, ELF4,
EVI2B, FAM157A, FAM53B, FAM78A, FBRS, FCGR3B, FCN1, FERMT3, FES, FFAR2, FGD3, FGR, FLOT2, FMNL1, FPR1, FPR2, FRAT1, FRAT2, FUT7, GIMAP8, GLIPR2, GLT1D1, GMIP, GNAI2, GNB2,
GPSM3, GRB2, GRK2, GRK6, GRN, GYPC, HCG27, HCK, HCLS1, HK3, HLA-A, HLA-B, HLA-C, HLA-E, ICAM3, IFI30, IFITM2, IGSF6, IL10RA, IL16, IL17RA, IL4R, IL6R, IMPDH1, INPP5D,
IRF5, ISY1-RAB43, ITGAL, ITGAM, ITGAX, ITGB2, JAML, KCNAB2, KCNE3, KCNQ1, KLF13, KLF2, LAPTM5, LCP1, LCP2, LFNG, LGALS9, LILRA1, LILRA2, LILRA3, LILRA5, LILRA6, LILRB2, LILRB3, LIMD2,
LIMK2, LITAF, LRCH4, LRP10, LRRC25, LSP1, LST1, LYN, MAN2B1, MAP3K11, MAP3K3, MARK2, MBOAT7, MCL1, MED25, MGAT1, MMP25, MNDA, MOB3A, MSN, MSRB1, MVP, MXD1, MYD88, MYO1F,
MYO1G, MYO9B, NADK, NBEAL2, NCF1, NCF1B, NCF1C, NCF2, NCF4, NFAM1, NLRC4, NRROS, OAZ1, OGFR, OSCAR, P2RY13, PARP10, PARVG, PBX2, PHOSPHO1, PIK3AP1, PIK3CD, PIK3R5, PILRA, PLBD1,
PLCB2, PLEKHO2, PNPLA6, PPM1M, PPP1R18, PPP1R9B, PPP6R1, PRAM1, PREX1, PRKCD, PROK2, PSD4, PSTPIP1, PTAFR, PTK2B, PTPN6, PTPRJ, R3HDM4, RAB35, RAB43, RAC2, RAPGEF1, RARA, RASAL3, RASGRP2,
RASGRP4, RASSF2, RASSF5, RGS14, RGS19, RHOG, RIN3, RIPOR2, RNF166, RXRA, S1PR4, SAP25, SASH3, SBNO2, SECTM1, SELL, SELPLG, SH3BP1, SH3BP2, SHKBP1, SIGLEC14, SIGLEC5, SIGLEC9, SIPA1, SIRPA,
SIRPB1, SIRPB2, SLC12A9, SLC15A3, SLC45A4, SLC6A6, SMAP2, SPI1, STAT5B, STAT6, STK10, STK40, STXBP2, SUN2, SYK, TAP1, TBC1D10C, TBXAS1, TCIRG1, TFEB, TGFB1, THEMIS2, TLN1, TLR8, TMC6,
TMC8, TNFRSF10C, TNFRSF14, TNFRSF1A, TNFRSF1B, TNFSF13, TRANK1, TRIM25, TXNIP, TYK2, TYMP, TYROBP, UNC13D, UNC93B1, VASP, VNN2, WAS, WDTC1, WIPF1, XPO6, YPEL3, ZBTB7B, ZDHHC18, ZNF467, ZYX
